microRNA set: cAMP-dependent protein kinase regulator activity (GO:0008603)
Species: Homo sapiens
Database: miEAA, GO Annotations indirect mature

microRNAs (199):
hsa-miR-5193, hsa-miR-497-5p, hsa-miR-4437, hsa-miR-367-5p, hsa-miR-25-3p, hsa-miR-302a-5p, hsa-miR-6749-3p, hsa-miR-548t-5p, hsa-miR-7515, hsa-miR-4469, hsa-miR-526b-3p, hsa-miR-520h, hsa-miR-20a-5p, hsa-miR-4749-3p, hsa-miR-200c-5p, hsa-miR-3651, hsa-miR-548ah-5p, hsa-miR-15b-5p, hsa-miR-6783-3p, hsa-miR-532-3p, hsa-miR-4522, hsa-miR-155-5p, hsa-miR-196a-3p, hsa-miR-106b-5p, hsa-miR-324-3p,
hsa-miR-6745, hsa-miR-6501-5p, hsa-miR-3672, hsa-miR-2392, hsa-miR-30c-1-3p, hsa-miR-215-5p, hsa-miR-4715-3p, hsa-miR-1285-3p, hsa-miR-4421, hsa-miR-1273h-5p, hsa-miR-8069, hsa-miR-376a-5p, hsa-miR-3916, hsa-miR-218-5p, hsa-miR-6760-3p, hsa-miR-1296-5p, hsa-miR-767-5p, hsa-miR-520g-3p, hsa-miR-6504-3p, hsa-miR-3914, hsa-miR-4302, hsa-miR-552-5p, hsa-miR-186-3p, hsa-miR-661, hsa-miR-215-3p,
hsa-miR-129-2-3p, hsa-miR-632, hsa-miR-616-3p, hsa-miR-519e-3p, hsa-miR-4772-3p, hsa-miR-15a-5p, hsa-miR-5196-5p, hsa-miR-5189-5p, hsa-miR-6890-3p, hsa-miR-1260b, hsa-miR-377-5p, hsa-miR-2276-5p, hsa-miR-4288, hsa-miR-30b-3p, hsa-miR-4287, hsa-miR-612, hsa-miR-6879-3p, hsa-miR-548az-5p, hsa-miR-6505-5p, hsa-miR-4729, hsa-miR-548e-5p, hsa-miR-7113-3p, hsa-miR-1246, hsa-miR-550a-3p, hsa-miR-3120-5p,
hsa-miR-873-3p, hsa-miR-4286, hsa-miR-3689b-3p, hsa-miR-4726-3p, hsa-miR-3609, hsa-miR-6799-3p, hsa-miR-6788-5p, hsa-miR-3689c, hsa-miR-378g, hsa-miR-6859-5p, hsa-miR-4687-5p, hsa-miR-1343-3p, hsa-miR-1304-3p, hsa-miR-6777-3p, hsa-miR-1267, hsa-miR-6758-5p, hsa-miR-424-5p, hsa-miR-197-3p, hsa-miR-6742-3p, hsa-miR-3689a-3p, hsa-miR-4747-5p, hsa-miR-125b-5p, hsa-miR-6856-5p, hsa-miR-877-3p, hsa-miR-6864-3p,
hsa-miR-1-3p, hsa-miR-6769a-3p, hsa-miR-21-5p, hsa-miR-6748-3p, hsa-miR-4496, hsa-miR-3173-5p, hsa-miR-6852-5p, hsa-miR-655-5p, hsa-miR-515-3p, hsa-miR-1915-3p, hsa-miR-548n, hsa-miR-6764-5p, hsa-miR-651-3p, hsa-let-7b-5p, hsa-miR-4709-3p, hsa-miR-30c-5p, hsa-miR-3125, hsa-miR-939-3p, hsa-miR-580-5p, hsa-miR-103a-3p, hsa-miR-519d-3p, hsa-miR-3064-3p, hsa-miR-17-5p, hsa-miR-6838-5p, hsa-miR-30d-5p,
hsa-miR-1226-3p, hsa-miR-4667-3p, hsa-miR-4776-3p, hsa-miR-20b-5p, hsa-miR-363-5p, hsa-miR-590-3p, hsa-miR-4674, hsa-miR-6815-3p, hsa-miR-4685-3p, hsa-miR-4524b-5p, hsa-miR-323a-3p, hsa-miR-4423-5p, hsa-miR-642a-5p, hsa-miR-646, hsa-miR-6768-5p, hsa-miR-30e-5p, hsa-miR-451b, hsa-miR-6840-3p, hsa-miR-6780a-5p, hsa-miR-145-3p, hsa-miR-544b, hsa-miR-744-3p, hsa-miR-6779-5p, hsa-miR-16-5p, hsa-miR-503-5p,
hsa-miR-124-3p, hsa-miR-4786-5p, hsa-miR-7162-3p, hsa-miR-6849-3p, hsa-miR-1231, hsa-miR-129-1-3p, hsa-miR-4651, hsa-miR-6871-5p, hsa-miR-33b-3p, hsa-miR-93-5p, hsa-miR-873-5p, hsa-miR-3187-5p, hsa-miR-3065-5p, hsa-miR-8061, hsa-miR-4524a-5p, hsa-miR-96-5p, hsa-miR-3658, hsa-miR-4425, hsa-miR-6892-3p, hsa-miR-6867-3p, hsa-miR-6086, hsa-miR-769-5p, hsa-miR-30b-5p, hsa-miR-3664-5p, hsa-miR-106a-5p,
hsa-miR-30a-5p, hsa-miR-192-5p, hsa-miR-6888-3p, hsa-miR-5087, hsa-miR-6860, hsa-miR-17-3p, hsa-miR-608, hsa-miR-204-5p, hsa-miR-24-1-5p, hsa-miR-7152-5p, hsa-miR-6779-3p, hsa-miR-769-3p, hsa-miR-24-2-5p, hsa-miR-195-5p, hsa-miR-6887-3p, hsa-miR-5699-3p, hsa-miR-4666a-3p, hsa-miR-30c-2-3p, hsa-miR-5696, hsa-miR-887-5p, hsa-miR-92a-1-5p, hsa-miR-6499-3p, hsa-miR-4760-5p, hsa-miR-6773-3p
